Organism: Homo sapiens
Source: Human Phenotype Ontology gene annotations

Genes with this phenotype in their diseases (1):
- KIF20A (kinesin family member 20A): cardiomyopathy, familial restrictive, 6 (OMIM:619433, 1/2)

Phenotype: Portal vein hypoplasia
A developmental defect characterized by underdevelopment of the portal vein.
Identifier: HP:0034548
Synonyms: Hypoplasia of the portal veins
Parent terms: is a Abnormal portal venous system morphology
